Organism: Bos taurus
Source: Gene Ontology annotations
Aspect: molecular function
Evidence codes: ISS sequence or structural similarity

Genes annotated directly (1):
- CFTR (CF transmembrane conductance regulator): enables, ISS

GO term: chloride channel inhibitor activity
Binds to and stops, prevents, or reduces the activity of a chloride channel.
Identifier: GO:0019869
Parent terms: is a ion channel inhibitor activity; is a chloride channel regulator activity
